Transcription factor: BHLHE22 (basic helix-loop-helix family member e22)
Species: Homo sapiens
Database: ChEA3 tissue library, upper GI
Content: genes co-expressed with the factor in samples of this tissue

Co-expressed genes (300):
TPTE2P3, OPN5, NAA11, CEACAMP3, OR4K11P, SLC35G6, RP11-249L12.1, XK, SHC1P2, RPL17P19, SLC38A5, AP1B1P1, RP3-476K8.4, IL3, ZSCAN23, NPM1P36, DEFB124, RP11-959F10.5, RPL23AP8, GALNT9, GHR, GPX1, HAGH, STXBP6, GJD4,
RP11-96L14.7, NFE2, BCORP1, SNCA, CH17-258A22.4, TAL1, HBD, FAM217B, RP1-223H12.5, RP11-352E6.2, TSNARE1, PPP1R42, RBBP8, UBTFL11, ALDH1L1, TPTE2P2, NTRK1, NHSL1, WDR45, ST8SIA1, SEPTIN14, GALNT18, BNIP3L, STRADB, MYO1H,
SMIM1, RP11-484L7.2, STXBP3, HAUS3, FEZ2, RP11-119H12.1, ELOC, SHISA2, ENTPD8, ZNF577, GRWD1, ADCY10P1, EEF1AKMT1, BCL2L2-PABPN1, HOXD10, VENTX, ANKS3, CTD-3092A11.3, RPL7P47, ZEB1, RGS10, SMIM19, ZNF251, ZNF865, MRPS27,
USP9YP3, MKS1, RP11-386I23.1, RAB9B, MIMS2, LMLN, TBC1D8, HYAL2, FAM50A, RP11-1035H13.3, GPX1P1, SPACA3, DNAAF11, ABHD17A, RAB23, ECSIT, PNLIPRP1, GUK1, TRPM8, TRAF6, PCDHGA5, RUVBL2, PRORY, CABCOCO1, GLB1L2,
GYPC, GON7, BPGM, WFS1, RWDD4P2, CASTOR3P, NEUROD2, SCN5A, GYPB, FRMD4B, NUP54, EEIG2, GSTO2, M1AP, RCVRN, RUNX2, RP1-130L23.1, NOX1, CRYZ, HOOK3, PSMB3, KRT26, SMCO4, NAB2, NLRC3,
HMGN5, BOLA2, DCP1B, STAU1, ZNF814, MIPEP, SLC22A5, ISCA1, NCAM2, MARCHF8, TMEM132B, ODAD2, RP11-471L13.3, MOGAT1, AK4, CXorf58, ZNF740, AC144530.1, RP11-295P9.2, RP4-665N4.4, SLC16A6, YES1P1, LYRM4, TUBB8, CLEC4E,
PATZ1, PIK3CG, RP11-374M1.9, HFM1, AIG1, AC073264.10, ECHDC1, TCAP, RP11-7G12.1, HSPD1P11, IRS1, AC004556.1, DRC1, RP11-667M19.1, RBP4, HBQ1, HADHB, SIGLEC12, RPL34P18, HMOX2, MIER2, SLC1A1, AC005094.2, ACAD11, AS3MT,
ZBTB47, HMGN1P38, GOLGA5, SLC9B1, AL138479.3, RSPH1, MAP3K6, SGSM3, SPCS2, ZNF774, MED15P9, HBG1, PDZD11, RPSAP6, CHRNA6, FAAH, PAX5, PILRA, MB, HBB, UGT3A1, ARPIN-AP3S2, TCF23, TMEM268, RPL21P104,
IL17D, LRRC32, GABRA3, ASAP3, HBBP1, UROS, PRR13P2, STARD8, GAN, ZNF665, TMEM223, TRIM60P19, ADIPOQ, SWSAP1, RPS4XP15, ASMTL, AC105339.1, CTD-2192J16.17, ARL16, RP4-583P15.14, TFIP11, HAUS8, SHISA5, RPL5P5, MGC2752,
TLNRD1, BRCA1, BHLHE41, FBXO43, ATP6V1D, BLVRB, KLHL32, CDH4, TBXAS1, HAS3, MED21, C12orf56, TMEM236, H2BC21, OVOL2, FBXW7, CCNO, KCNMB1, CD19, GNG11, PF4V1, RP11-15H20.2, AC007899.3, TPM3P4, CTD-2369P2.10,
RPL17P41, RPL21P5, RUVBL1, RPL37AP8, TMEM141, MRPS25, ZBTB22, RP11-118F2.2, TMC7, GADL1, PDCD10, SRA1, PMVK, RPL39P18, AC021016.7, NUBP1, ELAC1, SCAMP2, GSTK1, POU5F1P5, TIMM9, GPC2, RPLP1P13, RER1, ADK,
RNF144A, CNTN1, BTN2A2, NADK2, KATNAL2, CFL2, TP53I3, NFYAP1, BLM, RP11-551L14.4, CAVIN2, FXYD6-FXYD2, TDRD12, ZDHHC12, DSTN, HSPA8P16, RP11-445P17.5, SLC14A1, BMS1P17, IRF4, RP5-1000K24.2, PDZD8, RHBDD2, GRAMD1B, GABRA1
